PPAR signaling pathway
Danio rerio, FishEnrichr library KEGG 2019

Set type: genes taking part in a curated pathway

Genes (66):
- acaa1 (acetyl-CoA acyltransferase 1)
- acadl (acyl-CoA dehydrogenase long chain)
- acadm (acyl-CoA dehydrogenase medium chain)
- acox1 (acyl-CoA oxidase 1, palmitoyl)
- acox3 (acyl-CoA oxidase 3, pristanoyl)
- acsbg1 (acyl-CoA synthetase bubblegum family member 1)
- acsbg2 (acyl-CoA synthetase bubblegum family member 2)
- acsl1a (acyl-CoA synthetase long chain family member 1a)
- acsl1b (acyl-CoA synthetase long chain family member 1b)
- acsl3a (acyl-CoA synthetase long chain family member 3a)
- acsl3b (acyl-CoA synthetase long chain family member 3b)
- acsl4a (acyl-CoA synthetase long chain family member 4a)
- acsl4b (acyl-CoA synthetase long chain family member 4b)
- acsl5 (acyl-CoA synthetase long chain family member 5)
- acsl6 (acyl-CoA synthetase long chain family member 6)
- adipoqa (adiponectin, C1Q and collagen domain containing, a)
- adipoqb (adiponectin, C1Q and collagen domain containing, b)
- angptl4 (angiopoietin like 4)
- apoa1a (apolipoprotein A1a)
- aqp7 (aquaporin 7)
- cd36 (CD36 molecule (CD36 blood group))
- cpt1aa (carnitine palmitoyltransferase 1Aa (liver))
- cpt1ab (carnitine palmitoyltransferase 1Ab (liver))
- cpt2 (carnitine palmitoyltransferase 2)
- cyp27a1.2 (cytochrome P450, family 27, subfamily A, polypeptide 1, gene 2)
- cyp27a1.4 (cytochrome P450, family 27, subfamily A, polypeptide 1, gene 4)
- cyp27a3 (cytochrome P450 family 27 subfamily A member 3)
- cyp7a1 (cytochrome P450 family 7 subfamily A member 1)
- cyp8b1.1 (cytochrome P450 family 8 subfamily B member 1, tandem duplicate 1)
- dbi (diazepam binding inhibitor, acyl-CoA binding protein)
- ehhadh (enoyl-CoA hydratase and 3-hydroxyacyl CoA dehydrogenase)
- fabp1a (fatty acid binding protein 1a, liver)
- fabp2 (fatty acid binding protein 2, intestinal)
- fabp3 (fatty acid binding protein 3, muscle and heart)
- fabp6 (fatty acid binding protein 6, ileal (gastrotropin))
- fabp7a (fatty acid binding protein 7, brain, a)
- fabp7b (fatty acid binding protein 7, brain, b)
- fads2 (fatty acid desaturase 2)
- ilk (integrin linked kinase)
- lpla (lipoprotein lipase a)
- nr1h3 (nuclear receptor subfamily 1, group H, member 3)
- pck1 (phosphoenolpyruvate carboxykinase 1 (soluble))
- pck2 (phosphoenolpyruvate carboxykinase 2 (mitochondrial))
- pdpk1b (3-phosphoinositide dependent protein kinase 1b)
- plin1 (perilipin 1)
- plin2 (perilipin 2)
- pltp (phospholipid transfer protein)
- pparab (peroxisome proliferator-activated receptor alpha b)
- ppardb (peroxisome proliferator-activated receptor delta b)
- pparg (peroxisome proliferator-activated receptor gamma)
- rxraa (retinoid X receptor, alpha a)
- rxrba (retinoid x receptor, beta a)
- rxrga (retinoid x receptor, gamma a)
- rxrgb (retinoid X receptor, gamma b)
- scd (stearoyl-CoA desaturase (delta-9-desaturase))
- scdb (stearoyl-CoA desaturase b)
- scp2a (sterol carrier protein 2a)
- slc27a1a (solute carrier family 27 member 1a)
- slc27a1b (solute carrier family 27 member 1b)
- slc27a4 (solute carrier family 27 member 4)
- slc27a6 (solute carrier family 27 member 6)
- sorbs1 (sorbin and SH3 domain containing 1)
- ubb (ubiquitin B)
- ubc (ubiquitin C)
- zgc:101540 (zgc:101540)
- zgc:172295 (zgc:172295)
